GO term: periciliary membrane compartment
Species: Danio rerio
Database: Gene Ontology annotations
Description: A plasma membrane region adjacent to the base of eukaryotic cilia and flagella that is enriched in endocytosis-associated proteins and vesicles and that appears to regulate ciliary membrane homeostasis.
Identifier: GO:1990075
Synonyms: PCMC
Parent terms: is a plasma membrane region
Aspect: cellular component
Evidence codes: IBA biological aspect of ancestor

Genes annotated directly (1):
- rp2 (RP2 activator of ARL3 GTPase): is active in, IBA
